# Restless Legs Syndrome

Organism: Homo sapiens
Source: Harmonizome dataset DisGeNET Gene-Disease Associations
Set type: disease
Association: gene-disease associations curated from genetic association studies
Measurement: genetic association by data aggregation from genome-wide association and other genetic association studies

A central nervous system disease characterized by throbbing, pulling creeping or other unpleasant sensations in the legs and the irresistible urge to move them. (Human Disease Ontology, DOID_0050425)

Genes (110):
FXYD1, DBP, NTS, NHERF2, SKOR1, AVP, MAOB, FMR1, GABRR3, PYCARD, GABRA4, PTPRD, SCAF11, CHMP2B, MPZ, NKX2-1, GEMIN2, VPS13C, REN, DMRT1, TNF, HTRA2, TF, MAP2K5, DRD3,
TH, APLN, MYT1, TRA, VDR, SMCP, UCHL1, POMC, SLC25A37, ATXN3, ATL1, SLC11A2, TOX3, IL17A, TFRC, HFE, KNG1, GLO1, PCDHA3, HMOX1, NPAS2, EEF1A2, MCF2L, REEP1, TSPAN31,
HAMP, C3, RNMT, LITAF, TYMS, UTRN, PODXL, ATXN2, SNCA, L1CAM, CNTN3, KCTD18, FTL, CRP, LRRK2, ZEB2, LRP2, ADH1B, MEIS1, ATXN7, CHM, MIXL1, DNAJC6, ATRN, TRAPPC6B,
SLC6A3, FXN, DRD4, C9orf72, HNMT, FAT2, ATXN1, TBP, NR4A3, ZC4H2, PINK1, NOS1, LY6E, FGF23, PRKN, TMPRSS6, CAD, PARK7, GABRR2, GCH1, CPT1B, BTBD9, NANS, MAOA, AFP,
SERPINA1, DRD2, CCDC148, MOCOS, MFN2, SLC1A2, SPATS2L, IL1B, CHKB, HMOX2

Link: https://www.disgenet.org/browser/0/1/0/C0035258
